# Cd3eap

Organism: Mus musculus
Source: miEAA, miRTarBase mature

microRNAs (6):
mmu-miR-3085-3p, mmu-miR-1896, mmu-miR-3064-5p, mmu-miR-129-5p, mmu-miR-129-1-3p, mmu-miR-129-2-3p
